Disease: neurodevelopmental disorder with speech delay, movement abnormalities, and seizures
Species: Rattus norvegicus
Database: Rat Genome Database disease ontology annotations
Description: An autosomal dominant intellectual developmental disorder characterized by motor delay with mildly delayed walking, variably impaired intellectual development with poor or absent speech, behavioral abnormalities, early-onset seizures, and movement abnormalities, including tremor, ataxia, and dyskinesias that has material basis in heterozygous mutation in the UNC13A gene on chromosome 19p13.
Identifier: DOID:0061253
Parent terms: is a autosomal dominant intellectual developmental disorder
Evidence codes: ISO sequence orthology

Genes annotated directly (1):
- Unc13a (unc-13 homolog A): ISO from OMIM; ISO from ClinVar PMID:25741868
